# vesicle-mediated transport

Organism: Candidozyma auris
Source: Gene Ontology annotations
Aspect: biological process
Evidence codes: IEA electronic annotation

A cellular transport process in which transported substances are moved in membrane-bounded vesicles; transported substances are enclosed in the vesicle lumen or located in the vesicle membrane. The process begins with a step that directs a substance to the forming vesicle, and includes vesicle budding and coating. Vesicles are then targeted to, and fuse with, an acceptor membrane.

Genes annotated directly: acts upstream of or within, IEA (72):
B9J08_001318, B9J08_003263, CJI97_001588, B9J08_000518, B9J08_001924, B9J08_004759, B9J08_002206, B9J08_005049, CJI97_003338, B9J08_003184, CJI97_001634, CJI97_004412, B9J08_005282, CJI97_000240, CJI97_002563, B9J08_003897, B9J08_004489, CJI97_002585, B9J08_004123, B9J08_000485, CJI97_005133, CJI97_000520, B9J08_002147, B9J08_002597, B9J08_002371,
CJI97_001725, CJI97_004765, B9J08_004196, B9J08_000616, B9J08_004141, B9J08_002179, CJI97_003255, B9J08_004315, CJI97_002633, B9J08_002191, CJI97_001576, CJI97_004963, CJI97_004260, B9J08_002401, B9J08_000272, B9J08_005270, B9J08_003244, B9J08_000239, B9J08_001838, CJI97_003219, CJI97_003141, B9J08_000529, B9J08_001323, CJI97_001916, CJI97_004377,
B9J08_004349, CJI97_000618, B9J08_001091, B9J08_004687, B9J08_001627, B9J08_001902, B9J08_005244, B9J08_003147, CJI97_005354, CJI97_002093, B9J08_000532, B9J08_003093, CJI97_002500, B9J08_000941, CJI97_003845, CJI97_001591, CJI97_005366, B9J08_005514, B9J08_003773, CJI97_005326, CJI97_000485, B9J08_003069

Further genes annotated to more specific terms (71):
- B9J08_002010
- B9J08_000204
- CJI97_003264
- B9J08_003469
- B9J08_004371
- CJI97_004720
- CJI97_001286
- B9J08_002431
- CJI97_003250
- CJI97_001147
- B9J08_005219
- B9J08_003570
- CJI97_004898
- B9J08_002996
- B9J08_005095
- B9J08_000184
- CJI97_005301
- CJI97_001657
- B9J08_000666
- B9J08_001089
- B9J08_003243
- B9J08_004948
- B9J08_004240
- B9J08_002455
- B9J08_003649
- B9J08_004337
- B9J08_002838
- CJI97_004583
- B9J08_002535
- B9J08_003473
- B9J08_003197
- B9J08_000206
- B9J08_003310
- CJI97_002205
- B9J08_004068
- B9J08_002337
- B9J08_003335
- B9J08_004411
- B9J08_001943
- B9J08_004392
- B9J08_003396
- B9J08_001237
- CJI97_002441
- CJI97_000207
- CJI97_004848
- B9J08_001653
- CJI97_004897
- CJI97_000534
- CJI97_000209
- B9J08_004201
- B9J08_001608
- B9J08_004678
- B9J08_002895
- CJI97_000633
- B9J08_004604
- B9J08_005346
- B9J08_000317
- CJI97_000959
- B9J08_004731
- B9J08_000962
- B9J08_003344
- CJI97_004340
- B9J08_001585
- B9J08_003555
- B9J08_001900
- B9J08_004277
- B9J08_000314
- B9J08_000539
- B9J08_000444
- CJI97_003628
- B9J08_004554

Identifier: GO:0016192
Synonyms: vesicle transport; vesicular transport
Parent terms: is a transport; is a cellular process
Child terms with annotated genes: exocytosis (6); receptor-mediated endocytosis (7); vesicle budding from membrane (1); vesicle fusion (3); endosomal transport (20); late endosome to vacuole transport (11); Golgi vesicle transport (43); multivesicular body sorting pathway (13); vesicle-mediated transport to the plasma membrane (7)
